Gene list: SH-SY5Y
Species: Homo sapiens
Database: Enrichr library DepMap CRISPR GeneDependency CellLines 2023
Set type: genes whose CRISPR knockout reduces the fitness of a cancer cell line
Resource: https://depmap.org/

Genes (484):
PFKFB4, MRPL17, OR1E2, NKX1-2, MCMBP, ATP5IF1, UBR5, HAPSTR1, GJC1, MPZL1, STT3B, SIGMAR1, H3C4, KRTAP10-9, SNAP29, NDUFC1, C2orf68, MYBL2, PHF12, PLEKHM1, TUBE1, TBX21, OR4K1, QRICH1, CR1L,
TAF1D, MARCHF9, ZMYND8, INHBE, CYP27B1, KIAA2013, BMF, CDH2, PRDM10, HNRNPUL2, MED15, SOS1, MYO18A, CASC3, BDH2, CLMP, WSB2, MAP2K2, C1orf122, KAT2A, APOC1, BCAS3, MED19, MPND, SLC25A38,
SRSF4, CDK13, CSH2, DUSP22, MSI2, OCLN, PCM1, HEMK2, MAP3K11, MDM2, AMFR, SREK1, TAF6L, SGPP1, TKT, YJEFN3, MKRN1, TACC3, CPD, ANKRD11, PDCD5, MTARC2, TRIM61, ZNF658, ZFAND5,
NME2, ZNF622, MEIS2, LIN54, TSACC, YPEL1, HSPA6, SETD1B, VPS54, MT2A, RGP1, NASP, STAG2, MRPS31, RANBP1, TESMIN, GPATCH1, SCNM1, LAMB1, ZMIZ1, ABHD11, NDUFAF2, NDUFS2, SATB1, AK2,
RPUSD4, TAF4, UQCRQ, DROSHA, PSTK, SLC30A9, KRTAP4-3, RCC1L, SOX11, DPY30, UBE2O, TK1, UBR2, MRPL58, MICOS10, ZNF69, ZNF185, H2BC3, METTL17, TSPYL5, DICER1, PDCL, H2AC7, ERAL1, PPP1R3E,
WDR83OS, PUM2, NDUFA6, MAB21L1, LSM12, CENPX, SPECC1L, ATP23, ALK, HAND2, FURIN, TMEM200B, SAP130, ERCC4, NOA1, CCDC74B, KRAS, CPOX, H2AC25, OTUD5, H2AC8, CENPF, SLC4A1AP, H2BC18, FLII,
FAM185A, SMG8, JAZF1, PPM1D, HEXIM1, THOC6, CDK6, NXT1, CDIN1, COA8, COMMD8, PTTG1, LAGE3, CCDC85B, METTL1, ZFPM1, PGLS, H2BC26, CDK2AP1, HMGN1, C1orf74, RAP2A, RANBP3, SGCA, CIT,
H2BC17, CHRNG, CNOT9, SINHCAF, YTHDF2, LYPLA2, MICOS13, BRIP1, ASCC3, ENO1, MBD3, IGFBP3, ANKRD52, PTP4A2, ZNF273, SEPHS2, UBE2Q1, SELENOO, POGZ, RPUSD3, ICMT, TERF2IP, LDB1, UBE3D, RABIF,
EEF1AKMT2, KCNC4, POT1, ZFR, METTL23, NFE2L3, PNKP, OR2T2, TADA2A, VKORC1L1, NPB, SETX, FANCF, UQCC3, CDKN2AIP, CCNL2, LEMD2, ABHD15, RILP, MT1X, C8orf33, RTTN, NDUFS3, HERPUD2, CDS2,
H2AZ2, VCPIP1, DAXX, TYRO3, CAMKK2, ATP2C1, CENPB, FAR2, NABP2, NISCH, PROCA1, RBM34, CLK2, KLHDC8A, CYC1, TADA3, ADSS2, GARIN1A, COX11, GALK1, CXXC1, ZFP36L2, GPI, ZNF143, HNRNPR,
PLAC9, IRS2, EGLN3, RARS2, SLC38A2, DDN, PPP6R3, UQCR11, MT1F, BAD, OST4, NDUFB6, ICE2, PTP4A1, EPOP, HS1BP3, LAMTOR4, SRRM2, POLG2, MT1HL1, LIMD2, CYB561D1, LRRC10B, AARS2, EXOC8,
KLF16, COMTD1, STN1, BRCA2, DLX5, SLC31A1, GCN1, PIK3CA, MRPL24, UBE2S, NDUFAF3, KIAA1143, RNF168, PSMD9, EGLN1, ISL1, TXNL1, BARD1, COX5B, PRPF39, RSRC2, NR2C2AP, LACTB, KHK, TADA2B,
HYCC2, MANF, REXO2, SSX5, SLC16A1, COMMD6, ARID3B, ARF6, BRD1, TRIM46, EED, CIAO2A, DPPA5, ANKRD49, C16orf86, XRCC2, MED24, SELENOH, GALNT2, TXNRD1, C5orf15, COASY, PARL, CA5A, RSPH9,
RHBDF1, H4C1, NDUFA8, KPNA2, COXFA4, PSMG1, NDUFB8, COQ2, RHOA, RIMBP3, CEP170, REV3L, CYS1, HEATR3, TMEM230, NAF1, C17orf58, TCERG1, SMARCA4, SLC35A1, CDC25A, HOXD13, FAAP100, NIPBL, UBE2E3,
TADA1, PTGER3, HSPA14, PRDX2, EHMT2, RSAD1, CITED4, CRYGD, RRAGA, ZNF593, FKBP1A, NDE1, SPINT1, H3C7, IGF1R, CYP2A13, POLR1G, TWF1, CYB561, CHKA, ZNF506, SUZ12, COIL, APC, SLC20A1,
PYM1, HNRNPA0, SIMC1, NT5C, MARCHF4, DCP2, ELOA, MED13L, OR4D2, CENPP, FBLIM1, TEDC2, SWSAP1, POLQ, EPCAM, DPY19L2, ATP5MC1, KDM5A, EGR2, LRRC73, TMSB10, FAAP20, OVCA2, SRRD, MYG1,
UMPS, RPRD1B, TAF13, SNRNP48, MXRA7, GOT2, AKIRIN1, BRK1, KNTC1, P3H1, ARMC10, HAPLN2, CPAMD8, PHOX2A, NAA30, CEP131, ALG10B, NPEPPS, DSCC1, PDCD6, CDC42SE1, PDCD6IP, NDUFB4, SLC25A10, TEDC1,
UCN, PTOV1, MZT2A, LCE3A, TOR2A, PRRC2A, OGA, KIF14, OR9G1, WASHC2C, COA5, NDUFA13, MPV17, KLHL11, ATG4D, MEMO1, H1-2, DYNLT1, FOXO3, MED10, UCHL5, CEP43, TAF5L, EHMT1, SHLD2,
SLC2A1, SAFB, NUTM2A, ZFC3H1, CNIH4, HOXC10, WDR48, SCG5, RAC3, TSC22D2, F7, COPS9, LUC7L2, PSME2, OLFML3, STAT5A, CHRAC1, SDHAF1, SUPT20H, DUSP28, RILPL2, UBAP2L, TIMMDC1, MRPS28, KIFBP,
PIGH, SIGLEC11, SLC25A5, PC, HOXC4, IGFBP1, MZF1, NFKBIE, GLRX5
